# MED11

Organism: Homo sapiens
Source: Harmonizome dataset Pathway Commons Protein-Protein Interactions
Set type: interacting protein
Association: protein-protein associations from low-throughput or high-throughput protein-protein interaction data
Measurement: association by data aggregation

mediator complex subunit 11. MED11 is a component of the Mediator complex, which is a coactivator for DNA-binding factors that activate transcription via RNA polymerase II (Sato et al., 2003 [PubMed 12584197]).[supplied by OMIM, Oct 2008] (NCBI Entrez Gene Database, 400569)

Genes (162):
ACIN1 AFF1 AFF4 AHCTF1 AIFM1 ANAPC1 ANAPC2 ANAPC5 APOD APP AZGP1 BAG2 CCAR1 CCNC CCNT1 CCNT2 CCT3 CCT4 CDC23 CDK11B CDK19 CDK8 CDK9 CHD9 CLU
CMSS1 DCD DDB1 DDX20 DDX21 DDX31 DDX39B DDX3X DDX50 DDX52 DICER1 DIMT1 DNAJA1 DNALI1 DNM2 EAF1 EAF2 EEF1A1 EIF4A1 ELL ELL2 EPAS1 ERC1 EXOC4 FBL
FBXW7 GCN1 GPN3 HAUS7 HCFC1 HDAC6 HERC2 HNRNPF HNRNPM HSPA1L HSPA9 HSPD1 IPO4 KANSL3 KPNA2 KPNA4 LMNA LUC7L3 MED1 MED10 MED12 MED13 MED13L MED14 MED15
MED16 MED17 MED18 MED19 MED20 MED21 MED22 MED23 MED24 MED25 MED26 MED27 MED28 MED29 MED30 MED31 MED4 MED6 MED7 MED8 MED9 MSH6 MYBBP1A NOC4L NOL8
NOLC1 NONO NOP56 NOP58 NPM1 NRF1 NUMA1 P3H1 P4HB PIP PNN POLR2A POLR2B POLR2C POLR2D POLR2E POLR2F POLR2G POLR2H POLR2I POLR2J POLR2K POLR2L PPIG PRP4K
PRPF19 PTBP1 RANGAP1 RBM39 RECQL5 RNPS1 RPAP2 RSL1D1 RUVBL1 SMC4 SMN2 SNRPD1 SRSF3 TAF1 TAF10 TAF15 TAF2 TAF4 TAF4B TAF5 TAF6 TAF7 TARDBP TCOF1 TMLHE
TMPO TRIP4 TRMT112 TTN U2SURP UBB UBC UBR5 UBTF ZBTB9 ZCCHC10 ZNF281

Link: http://www.ncbi.nlm.nih.gov/gene/400569
